Organism: Macaca mulatta
Source: Gene Ontology annotations
Aspect: biological process
Further genes annotated only to more specific terms: 2639
Evidence codes: IEA electronic annotation

Genes annotated directly: involved in, IEA (13):
- ITSN1 (intersectin 1)
- FMR1 (Fragile X messenger ribonucleoprotein 1)
- OSM (oncostatin M)
- DDO (D-aspartate oxidase)
- BMP7 (bone morphogenetic protein 7)
- MADD (MAP kinase activating death domain)
- NEURL1 (neuralized E3 ubiquitin protein ligase 1)
- NRG1 (neuregulin 1)
- GSG1L (GSG1 like)
- RPTOR (regulatory associated protein of MTOR complex 1)
- PLK3 (polo like kinase 3)
- NEDD4 (NEDD4 E3 ubiquitin protein ligase)
- LIF (LIF interleukin 6 family cytokine)

GO term: regulation of cell communication
Any process that modulates the frequency, rate or extent of cell communication. Cell communication is the process that mediates interactions between a cell and its surroundings. Encompasses interactions such as signaling or attachment between one cell and another cell, between a cell and an extracellular matrix, or between a cell and any other aspect of its environment.
Identifier: GO:0010646
Parent terms: is a regulation of cellular process
Regulates: regulates cell communication
Child terms with annotated genes: regulation of signal transduction (2317); positive regulation of cell communication (1262); negative regulation of cell communication (1040); regulation of cell communication by electrical coupling (8); regulation of hormone secretion (132); regulation of transmission of nerve impulse (10); regulation of Wnt protein secretion (4); regulation of AV node cell action potential (2); regulation of Purkinje myocyte action potential (1); regulation of SA node cell action potential (2); regulation of trans-synaptic signaling (326)
